GO term: regulation of appetite
Species: Homo sapiens
Database: Gene Ontology annotations
Description: Any process which modulates appetite, the desire or physical craving for food.
Identifier: GO:0032098
Parent terms: is a regulation of biological quality; part of response to nutrient levels
Child terms with annotated genes: negative regulation of appetite (17); positive regulation of appetite (6)
Aspect: biological process
Evidence codes: IDA direct assay; IEA electronic annotation; IMP mutant phenotype; ISS sequence or structural similarity; TAS traceable author statement

Genes annotated directly (10):
- CHRNA3 (cholinergic receptor nicotinic alpha 3 subunit): involved in, IDA PMID:21659607; IDA (part of regulation of appetite) PMID:21659607
- CHRNB4 (cholinergic receptor nicotinic beta 4 subunit): involved in, IDA PMID:21659607; IDA (part of regulation of appetite) PMID:21659607
- HTR2C (5-hydroxytryptamine receptor 2C): involved in, ISS; IEA
- HTR4 (5-hydroxytryptamine receptor 4): involved in, IEA
- AGRP (agouti related neuropeptide): involved in, IDA PMID:15927146; TAS PMID:9751529
- PTER (phosphotriesterase related): involved in, ISS; IEA
- POMC (proopiomelanocortin): involved in, IMP PMID:9620771
- NOD2 (nucleotide binding oligomerization domain containing 2): involved in, ISS
- SCTR (secretin receptor): involved in, ISS
- SCT (secretin): involved in, ISS; IEA

Further genes annotated to more specific terms (20):
- UCN (urocortin)
- LEP (leptin)
- BBS4 (Bardet-Biedl syndrome 4)
- MKKS (MKKS centrosomal shuttling protein)
- GHRL (ghrelin and obestatin prepropeptide)
- NPFF (neuropeptide FF-amide peptide precursor)
- FBN1 (fibrillin 1)
- MGRN1 (mahogunin ring finger 1)
- GDF15 (growth differentiation factor 15)
- GFRAL (GDNF family receptor alpha like)
- GHSR (growth hormone secretagogue receptor)
- BBS2 (Bardet-Biedl syndrome 2)
- SPX (spexin hormone)
- CARTPT (CART prepropeptide)
- NENF (neudesin neurotrophic factor)
- MC4R (melanocortin 4 receptor)
- ADCY3 (adenylate cyclase 3)
- GPR45 (G protein-coupled receptor 45)
- PPARA (peroxisome proliferator activated receptor alpha)
- NPY (neuropeptide Y)
